# PHOX2A (paired like homeobox 2A)

Organism: Homo sapiens
Source: ChEA3 tissue library, hematopoietic
Content: genes co-expressed with the factor in samples of this tissue

Co-expressed genes (300):
TLX2, DDC, RGS5, PHYHIPL, FAM163B, MARCHF11, MYCN, HAND2, PRPH, ELAVL4, MAB21L1, STMN2, HRH3, SCG2, TH, SHC3, NRCAM, HMX1, TAGLN3, CNTFR, SLC18A3, CLVS2, FAM167A, TRIM67, TBX3,
CH17-140K24.5, CPLX2, NEFL, HOXC5, GPR50, VIP, TFAP2B, CHGA, ADAMTS19, MAB21L2, SNAP91, ODAM, PHF21B, NMNAT2, INA, MAP2, PLPPR5, L1CAM, CHST8, NSG2, FABP6, GNAO1, PCDHB4, CDK5R2, TBX2,
SYNPO2, DQX1, GAP43, NKAIN1, SYN2, NEFM, PTN, MEX3A, LGR5, CHRM2, FAIM2, PCDHB6, CELF3, TUB, VGF, ADAMTS9, TPBGL, PCDHA8, UNC5B, ST8SIA2, HOXC8, MTUS1, PHOX2B, SCRT2, DPYSL4,
IGSF9B, CNTN2, RIMS4, SRRM3, KIF21A, DOK4, GRIA2, HOXC4, RP11-415I12.2, HOXD9, PRSS12, KIF5C, INSM2, SLC6A15, ASCL1, SLITRK6, SFRP1, AC009336.19, RIMBP2, CEND1, NACAD, SCGN, SNAP25, AC009014.3, XKR7,
RTL5, PDZD4, PCDHA12, INSRR, HOXD4, KIF26B, GAL3ST3, CACNG7, TCEAL7, UCHL1, RBFOX2, MLLT11, C14orf132, SCRT1, FEV, JPH4, GRIN1, CBLN1, MAP1B, KCNC1, CHRNB2, KLHL13, PCDHA11, ANK2, RP11-656G20.1,
CCND1, UNC5C, DKK1, EML5, LRRTM1, ATP1A3, IGFBPL1, RASL11B, TWIST1, PFN2, PDIA2, VAX2, HOXD8, RET, OLFM2, ADAM23, TBX20, PLPPR4, LRRC4B, TUBB2B, OR5AO1P, NES, CRMP1, PCDHA2, CRABP2,
SCG5, TMEM151B, B4GALNT1, KIAA0408, HOXD3, FAM222A, KCNJ8, HR, TMEM198, TRIO, GREM1, DGKI, DPT, MACROH2A2, ACTL6B, GPRIN1, SPATS1, PCDHAC2, EDNRA, POPDC3, RAI2, SYT4, MARK1, GATA3, ABCD2,
ISL1, IL13RA2, PRSS3, IGFBP5, CSRNP3, RNF112, GULP1, COL22A1, CACNG4, UNC5A, CDH24, CNTN1, RGS4, SCARF2, CAMSAP2, CEP44, HCN2, TRIL, CPE, ELAVL3, TCAF1, NCS1, PCDHA14, PCDHGC4, PCDHGC3,
SEZ6L2, RP11-359E7.3, ATP2B3, KCNQ2, DCX, DCHS1, NCAM1, RP3-403A15.5, XPR1, PCDHB10, PTPRN, FERMT2, ALCAM, ARHGEF25, TEAD1, ZNF536, KCTD16, KIF26A, SMAD9, C1QL4, FDCSP, DAB2IP, B4GALNT4, TAFA5, MSANTD3-TMEFF1,
BCHE, NPY2R, CHRNA3, CAMKV, CCDC3, GNG4, TUBB3, ANTXR1, FAM163A, RTN1, GAL, KIF3C, KRTAP5-2, SYT1, CCDC89, MTCL3, KCTD12, MXRA7, NYAP1, SLC7A2, TBX22, ABCA3, GFRA2, MYO1B, DDR2,
HEY1, RBP1, RP11-746P2.3, HPCAL4, TRAM1L1, GALNT13, GDAP1L1, VANGL2, ADGRL1, RP11-834C11.12, STOX2, ADAM22, ESRRG, RAB3A, PRIMA1, CTXN2, DBN1, RP11-703I16.2, TMEM108, ENAH, PCDHA1, SEMA6D, SOX11, SCG3, HSPA12A,
RP11-178C3.8, PTMS, YWHAQ, ENPP2, DPYSL5, OGDHL, NRAS, SEZ6L, HS3ST5, HMGCLL1, NETO2, MAP6, PRELID1P2, TMEM178B, PGAP1, TTBK1, PTPRR, SHISA3, FAM131C, WI2-2221J1.1, ARVCF, CXXC4, CRYGC, ENO1P2, SAMD11
